Set: TG(20:3n6/22:0/22:5(7Z,10Z,13Z,16Z,19Z))
Species: Homo sapiens
Database: Harmonizome dataset HMDB Metabolites of Enzymes
Link: http://www.hmdb.ca/metabolites/HMDB53722
Set type: metabolite
Association: protein-metabolite associations by manual literature curation
Measurement: association by literature curation

Genes (34):
- LIPE (lipase E, hormone sensitive type)
- DGAT2 (diacylglycerol O-acyltransferase 2)
- PNPLA3 (patatin like domain 3, 1-acylglycerol-3-phosphate O-acyltransferase)
- LIPG (lipase G, endothelial type)
- PNPLA4 (patatin like domain 4, phospholipase and triacylglycerol lipase)
- P4HB (prolyl 4-hydroxylase subunit beta)
- MGLL (monoglyceride lipase)
- MOGAT2 (monoacylglycerol O-acyltransferase 2)
- APOB (apolipoprotein B)
- PNLIP (pancreatic lipase)
- SLC27A1 (solute carrier family 27 member 1)
- DGAT1 (diacylglycerol O-acyltransferase 1)
- MOGAT3 (monoacylglycerol O-acyltransferase 3)
- CES1 (carboxylesterase 1)
- CPT2 (carnitine palmitoyltransferase 2)
- APOA1 (apolipoprotein A1)
- MOGAT1 (monoacylglycerol O-acyltransferase 1)
- PNLIPRP2 (pancreatic lipase related protein 2 (gene/pseudogene))
- CEL (carboxyl ester lipase)
- PLB1 (phospholipase B1)
- APOE (apolipoprotein E)
- CD36 (CD36 molecule (CD36 blood group))
- CETP (cholesteryl ester transfer protein)
- APOC3 (apolipoprotein C3)
- CPT1B (carnitine palmitoyltransferase 1B)
- APOA5 (apolipoprotein A5)
- PNLIPRP1 (pancreatic lipase related protein 1)
- CPT1A (carnitine palmitoyltransferase 1A)
- LIPF (lipase F, gastric type)
- MTTP (microsomal triglyceride transfer protein)
- APOA4 (apolipoprotein A4)
- LPL (lipoprotein lipase)
- LIPA (lipase A, lysosomal acid type)
- LIPC (lipase C, hepatic type)
